# brush border

Organism: Mus musculus
Source: miEAA, miRPathDB GO Cellular component mature

microRNAs (1):
mmu-miR-31-5p
